Organism: Homo sapiens
Source: Harmonizome dataset GO Molecular Function Annotations 2023
Set type: molecular function
Association: gene-molecular function associations from curated gene annotations
Measurement: association by literature curation

Genes (31):
- B3GAT1 (beta-1,3-glucuronyltransferase 1)
- B3GAT2 (beta-1,3-glucuronyltransferase 2)
- B3GAT3 (beta-1,3-glucuronyltransferase 3)
- B3GNT1
- CHPF (chondroitin polymerizing factor)
- CHPF2 (chondroitin polymerizing factor 2)
- CHSY1 (chondroitin sulfate synthase 1)
- CHSY3 (chondroitin sulfate synthase 3)
- CSGALNACT1 (chondroitin sulfate N-acetylgalactosaminyltransferase 1)
- EXT1 (exostosin glycosyltransferase 1)
- EXT2 (exostosin glycosyltransferase 2)
- EXTL1 (exostosin like glycosyltransferase 1)
- LARGE1 (LARGE xylosyl- and glucuronyltransferase 1)
- LARGE2 (LARGE xylosyl- and glucuronyltransferase 2)
- UGT1A10 (UDP glucuronosyltransferase family 1 member A10)
- UGT1A4 (UDP glucuronosyltransferase family 1 member A4)
- UGT1A6 (UDP glucuronosyltransferase family 1 member A6)
- UGT1A7 (UDP glucuronosyltransferase family 1 member A7)
- UGT1A8 (UDP glucuronosyltransferase family 1 member A8)
- UGT1A9 (UDP glucuronosyltransferase family 1 member A9)
- UGT2A1 (UDP glucuronosyltransferase family 2 member A1 complex locus)
- UGT2A2 (UDP glucuronosyltransferase family 2 member A2)
- UGT2A3 (UDP glucuronosyltransferase family 2 member A3)
- UGT2B10 (UDP glucuronosyltransferase family 2 member B10)
- UGT2B15 (UDP glucuronosyltransferase family 2 member B15)
- UGT2B17 (UDP glucuronosyltransferase family 2 member B17)
- UGT2B28 (UDP glucuronosyltransferase family 2 member B28)
- UGT2B4 (UDP glucuronosyltransferase family 2 member B4)
- UGT2B7 (UDP glucuronosyltransferase family 2 member B7)
- UGT3A1 (UDP glycosyltransferase family 3 member A1)
- UGT3A2 (UDP glycosyltransferase family 3 member A2)

Gene set: glucuronosyltransferase activity
Catalysis of the reaction: UDP-glucuronate + acceptor = UDP + acceptor beta-D-glucuronoside. (Gene Ontology, GO_0015020)
Link: http://amigo.geneontology.org/amigo/term/GO:0015020
